Organism: Mus musculus
Source: miEAA, NPInter mature

microRNAs (4):
- mmu-miR-218-1-3p
- mmu-miR-455-3p
- mmu-miR-22-3p
- mmu-miR-467a-3p

microRNA set: Arhgap23
